Organism: Homo sapiens
Source: miEAA, miRTarBase mature

microRNAs (1):
- hsa-miR-615-3p

microRNA set: SOX8
